Organism: Homo sapiens
Source: Harmonizome dataset GO Molecular Function Annotations
Set type: molecular function
Association: gene-molecular function associations from curated gene annotations
Measurement: association by literature curation

Genes (13):
SLC28A3, SLC25A26, SLC29A3, SLC28A2, SLC29A2, SLC29A1, SLC25A6, SLC28A1, SLC35B2, SLC25A17, SLC29A4, SLC25A24, SLC25A42

Gene set: nucleoside transmembrane transporter activity
Catalysis of the transfer of a nucleoside, a nucleobase linked to either beta-D-ribofuranose (ribonucleoside) or 2-deoxy-beta-D-ribofuranose, (a deoxyribonucleotide) from one side of a membrane to the other. (Gene Ontology, GO_0005337)
Link: http://amigo.geneontology.org/amigo/term/GO:0005337
